Refractory anemia with excess blasts II
Homo sapiens, Enrichr library DisGeNET

Set type: genes associated with a disease
Resource: https://www.disgenet.org

Genes (9):
CXXC4, FANCB, PAFAH1B1, PIP4K2A, RARS1, SF3B1, SRSF2, TET2, YWHAE
